Organism: Homo sapiens
Source: Harmonizome dataset Rummagene Transcription Factor Associations 2026
Set type: transcription factor
Association: gene-transcription factor associations from automated text-mining of biomedical literature
Measurement: association by text-mining

Genes (53):
AGL ANKHD1 ANKRD10 AP3S1 CLIP2 CNTLN COL14A1 COL28A1 DAO EBF4 EGLN3 EPOR FAAH2 FOXN2 FSTL3 GMPPB GRB14 GRID1 HELZ HIVEP1 HLA-DMB IFI27L2 IRAK3 KIRREL1 LAMC3
LRP4 MAMDC4 MARVELD1 OAS1 OGT PACSIN3 PLP1 PLXNC1 PPIB PRAMEF33 RAB32 RANGAP1 RASGRP2 RBBP9 RFX1 RIMBP2 RPL10 SCD SLC23A2 SPATA18 SPSB4 SREK1IP1 SULT1E1 TSPAN13 VAT1L
WDR86 WNT4 XRN1

Gene list: PMC12211054-spectrum.00100-25-s0002.pdf-7-SOX5_SOX5
Study: PMC12211054
